# GOBP_POSITIVE_REGULATION_OF_AMPA_RECEPTOR_ACTIVITY

Organism: Mus musculus
Source: MSigDB 2026.2.Mm, GO biological process

positive regulation of AMPA receptor activity

Members (7):
- Arc (activity regulated cytoskeletal-associated protein)
- Cacng2 (calcium channel, voltage-dependent, gamma subunit 2)
- Cacng3 (calcium channel, voltage-dependent, gamma subunit 3)
- Cacng4 (calcium channel, voltage-dependent, gamma subunit 4)
- Cacng8 (calcium channel, voltage-dependent, gamma subunit 8)
- Nlgn3 (neuroligin 3)
- Reln (reelin)

Exact source: GO:2000969
